Organism: Homo sapiens
Source: miEAA, NPInter precursor

microRNAs (1):
- hsa-mir-99b

microRNA set: BRCA1
